Organism: Mus musculus
Source: Gene Ontology annotations
Aspect: biological process
Evidence codes: IDA direct assay

Genes annotated directly (1):
- Slc5a8 (solute carrier family 5 (iodide transporter), member 8): acts upstream of or within, IDA PMID:15322102

GO term: short-chain fatty acid transmembrane transport
The directed movement of short-chain fatty acids into a cell or organelle. A short-chain fatty acid has an aliphatic tail containing fewer than 6 carbons.
Identifier: GO:0015913
Synonyms: short-chain fatty acid uptake
Parent terms: is a short-chain fatty acid transport; is a fatty acid transmembrane transport
Child terms with annotated genes: propanoate transmembrane transport (1)
